# cardiac Troponin complex

Organism: Xenopus laevis
Source: Gene Ontology annotations
Aspect: cellular component
Evidence codes: IEA electronic annotation

A complex of accessory proteins (cardiac troponin T, cardiac troponin I and cardiac troponin C) found associated with actin in cardiac muscle thin filaments; involved in calcium regulation important for muscle contraction.

Genes annotated directly (2):
- tnnc1.L (troponin C1, slow skeletal and cardiac type L homeolog): part of, IEA
- tnnc1.S (troponin C1, slow skeletal and cardiac typeS homeolog): part of, IEA

Identifier: GO:1990584
Parent terms: is a troponin complex
